Organism: Homo sapiens
Source: DSigDB
Evidence: ChEMBL activity

Targets (2):
- MAPT (microtubule associated protein tau): Potency 7943.3 nM
- CYP3A4 (cytochrome P450 family 3 subfamily A member 4): Potency 12589.3 nM

Compound: Blebbistatin
